# regulation of cell maturation

Organism: Homo sapiens
Source: Gene Ontology annotations
Aspect: biological process
Evidence codes: IEA electronic annotation

Any process that modulates the frequency, rate or extent of cell maturation.

Genes annotated directly (1):
- KIF14 (kinesin family member 14): involved in, IEA

Further genes annotated to more specific terms (16):
SIRT2 BCL11A EDNRB TCP11X1 LRRK2 MAP3K13 CLEC7A ADAM7 BNC1 TRIM58 TCP11X2 WEE2 PAEP TCP11 NPPC TMPRSS12

Identifier: GO:1903429
Parent terms: is a regulation of cell development
Regulates: regulates cell maturation
Child terms with annotated genes: regulation of neuron maturation (4); regulation of erythrocyte enucleation (1); regulation of oocyte maturation (4); regulation of sperm capacitation (6); negative regulation of cell maturation (5); positive regulation of cell maturation (6)
